# Abnormal Retina Cone Bipolar Cell Morphology MP:0006075

Organism: Mus musculus
Source: Enrichr library MGI Mammalian Phenotype Level 4 2024
Set type: genes associated with a phenotype
Resource: http://www.informatics.jax.org/

Genes (9):
- Atoh7 (atonal bHLH transcription factor 7)
- Bhlhe22 (basic helix-loop-helix family, member e22)
- Crx (cone-rod homeobox)
- Dscam (DS cell adhesion molecule)
- Gnat2 (G protein subunit alpha transducin 2)
- Irx5 (Iroquois homeobox 5)
- Mef2d (myocyte enhancer factor 2D)
- Ppt1 (palmitoyl-protein thioesterase 1)
- Vsx1 (visual system homeobox 1)
